Organism: Mus musculus
Source: miEAA, GO Annotations indirect mature

microRNAs (5):
mmu-miR-329-3p, mmu-miR-26a-5p, mmu-miR-7b-5p, mmu-miR-362-3p, mmu-miR-181a-5p

microRNA set: cellular response to increased oxygen levels (GO:0036295)
